# positive regulation of fatty acid metabolic process

Organism: Gallus gallus
Source: Gene Ontology annotations
Aspect: biological process
Evidence codes: IBA biological aspect of ancestor

Any process that activates or increases the frequency, rate or extent of the chemical reactions and pathways involving fatty acids.

Genes annotated directly (2):
- PPARA (peroxisome proliferator activated receptor alpha): involved in, IBA
- PPARG (peroxisome proliferator-activated receptor gamma): involved in, IBA

Further genes annotated to more specific terms (15):
- A0A8V0YJ50
- ABCD2 (ATP binding cassette subfamily D member 2)
- APOA4 (apolipoprotein A4)
- APOA5 (apolipoprotein A5)
- CD74 (CD74 molecule)
- ELOVL5 (ELOVL fatty acid elongase 5)
- KAT2B (lysine acetyltransferase 2B)
- LOC101750560 (uncharacterized LOC101750560)
- LOC107051846 (uncharacterized LOC107051846)
- LPGAT1 (lysophosphatidylglycerol acyltransferase 1)
- MLXIPL (MLX interacting protein like)
- MLYCD (malonyl-CoA decarboxylase)
- SIRT2 (sirtuin 2)
- SLC45A3 (solute carrier family 45 member 3)
- TWIST1 (twist family bHLH transcription factor 1)

Identifier: GO:0045923
Synonyms: positive regulation of fatty acid metabolism; up regulation of fatty acid metabolic process; up-regulation of fatty acid metabolic process; upregulation of fatty acid metabolic process
Parent terms: is a regulation of fatty acid metabolic process; is a positive regulation of lipid metabolic process; is a positive regulation of small molecule metabolic process
Regulates: positively regulates fatty acid metabolic process
Child terms with annotated genes: positive regulation of fatty acid biosynthetic process (10); positive regulation of fatty acid oxidation (7)
